microRNA set: NONMMUG015953
Species: Mus musculus
Database: miEAA, NPInter mature

microRNAs (18):
- mmu-miR-340-5p
- mmu-miR-34c-5p
- mmu-miR-342-3p
- mmu-miR-449b
- mmu-miR-369-3p
- mmu-miR-449c-5p
- mmu-miR-135a-5p
- mmu-miR-146b-5p
- mmu-miR-344e-3p
- mmu-miR-127-3p
- mmu-miR-532-5p
- mmu-miR-34b-5p
- mmu-miR-1962
- mmu-miR-146a-5p
- mmu-miR-344d-3p
- mmu-miR-449a-5p
- mmu-miR-410-3p
- mmu-miR-135b-5p
